# response to methylmercury

Organism: Homo sapiens
Source: Gene Ontology annotations
Aspect: biological process
Evidence codes: IEA electronic annotation

Any process that results in a change in state or activity of a cell or an organism (in terms of movement, secretion, enzyme production, gene expression, etc.) as a result of a methylmercury stimulus.

Genes annotated directly: involved in, IEA (6):
- ARSB (arylsulfatase B)
- S100B (S100 calcium binding protein B)
- CPOX (coproporphyrinogen oxidase)
- ALAD (aminolevulinate dehydratase)
- ANK2 (ankyrin 2)
- FECH (ferrochelatase)

Identifier: GO:0051597
Synonyms: response to CH3-Hg+; response to MeHg+
Parent terms: is a response to chemical
